Organism: Dictyostelium discoideum
Source: Gene Ontology annotations
Aspect: molecular function
Evidence codes: IEA electronic annotation

Genes annotated directly (1):
- DDB_G0291145 (hypothetical protein): enables, IEA

Further genes annotated to more specific terms (3):
- DDB_G0276579 (hypothetical protein)
- DDB_G0286383 (hypothetical protein)
- gafA (GAF domain-containing protein)

GO term: oxidoreductase activity, acting on a sulfur group of donors, disulfide as acceptor
Catalysis of an oxidation-reduction (redox) reaction in which a sulfur-containing group acts as a hydrogen or electron donor and reduces disulfide.
Identifier: GO:0016671
Synonyms: oxidoreductase activity, acting on sulphur group of donors, disulphide as acceptor
Parent terms: is a oxidoreductase activity, acting on a sulfur group of donors
Child terms with annotated genes: peptide-methionine (S)-S-oxide reductase activity (1); peptide-methionine (R)-S-oxide reductase activity (1); L-methionine (S)-S-oxide reductase activity (1); L-methionine (R)-S-oxide reductase activity (2)
